autonomic nervous system development
Homo sapiens, miEAA, miRPathDB GO Biological process mature

microRNAs (2):
- hsa-miR-9-5p
- hsa-miR-181a-5p
